MED6
Homo sapiens, miEAA, NPInter mature

microRNAs (2):
- hsa-miR-103a-2-5p
- hsa-miR-338-3p
